# outer hair cell apoptotic process

Organism: Rattus norvegicus
Source: Gene Ontology annotations
Aspect: biological process
Evidence codes: ISO sequence orthology

Any apoptotic process in an outer hair cell.

Genes annotated directly (1):
- Tmtc4 (transmembrane O-mannosyltransferase targeting cadherins 4): acts upstream of or within, ISO

Identifier: GO:1905584
Synonyms: cochlear outer hair cell apoptotic process
Parent terms: is a neuron apoptotic process
